Organism: Mus musculus
Source: miEAA, GO Annotations indirect mature

microRNAs (1):
mmu-miR-30a-5p

microRNA set: phosphotransferase activity, phosphate group as acceptor (GO:0016776)
